Organism: Homo sapiens
Source: miEAA, GO Annotations indirect mature

microRNAs (326):
hsa-let-7a-5p, hsa-let-7b-5p, hsa-let-7c-5p, hsa-let-7d-5p, hsa-let-7e-5p, hsa-let-7f-5p, hsa-let-7g-5p, hsa-let-7i-5p, hsa-miR-1-3p, hsa-miR-103a-2-5p, hsa-miR-106a-5p, hsa-miR-106b-5p, hsa-miR-107, hsa-miR-1179, hsa-miR-1206, hsa-miR-1207-3p, hsa-miR-1225-5p, hsa-miR-1229-3p, hsa-miR-1229-5p, hsa-miR-122b-3p, hsa-miR-1233-5p, hsa-miR-1245a, hsa-miR-1249-5p, hsa-miR-1252-3p, hsa-miR-1255a,
hsa-miR-1255b-5p, hsa-miR-1265, hsa-miR-1273h-5p, hsa-miR-1276, hsa-miR-1277-5p, hsa-miR-1278, hsa-miR-128-3p, hsa-miR-1294, hsa-miR-1296-5p, hsa-miR-1297, hsa-miR-1305, hsa-miR-1321, hsa-miR-1323, hsa-miR-1324, hsa-miR-133a-3p, hsa-miR-133b, hsa-miR-134-3p, hsa-miR-1343-5p, hsa-miR-137-3p, hsa-miR-142-3p, hsa-miR-149-3p, hsa-miR-153-5p, hsa-miR-155-5p, hsa-miR-17-3p, hsa-miR-17-5p,
hsa-miR-181b-5p, hsa-miR-1827, hsa-miR-183-5p, hsa-miR-185-5p, hsa-miR-186-5p, hsa-miR-190a-3p, hsa-miR-1910-3p, hsa-miR-193a-3p, hsa-miR-193b-3p, hsa-miR-195-5p, hsa-miR-200c-3p, hsa-miR-202-3p, hsa-miR-203a-3p, hsa-miR-204-5p, hsa-miR-2053, hsa-miR-20a-3p, hsa-miR-20a-5p, hsa-miR-20b-5p, hsa-miR-21-3p, hsa-miR-21-5p, hsa-miR-2116-5p, hsa-miR-216a-3p, hsa-miR-216a-5p, hsa-miR-218-5p, hsa-miR-22-3p,
hsa-miR-22-5p, hsa-miR-224-3p, hsa-miR-224-5p, hsa-miR-2392, hsa-miR-24-3p, hsa-miR-2681-3p, hsa-miR-2681-5p, hsa-miR-26a-5p, hsa-miR-26b-3p, hsa-miR-26b-5p, hsa-miR-27a-3p, hsa-miR-27b-5p, hsa-miR-29a-3p, hsa-miR-29b-3p, hsa-miR-29c-3p, hsa-miR-302c-5p, hsa-miR-3064-3p, hsa-miR-30a-3p, hsa-miR-30a-5p, hsa-miR-30b-3p, hsa-miR-30b-5p, hsa-miR-30c-5p, hsa-miR-30d-3p, hsa-miR-30d-5p, hsa-miR-30e-3p,
hsa-miR-30e-5p, hsa-miR-3121-3p, hsa-miR-3126-5p, hsa-miR-3127-5p, hsa-miR-3133, hsa-miR-3150a-3p, hsa-miR-3150b-3p, hsa-miR-3157-5p, hsa-miR-3163, hsa-miR-3166, hsa-miR-3175, hsa-miR-3182, hsa-miR-3189-5p, hsa-miR-3192-5p, hsa-miR-320a-3p, hsa-miR-329-3p, hsa-miR-330-3p, hsa-miR-335-3p, hsa-miR-335-5p, hsa-miR-338-3p, hsa-miR-33a-3p, hsa-miR-340-3p, hsa-miR-342-5p, hsa-miR-34b-3p, hsa-miR-3606-3p,
hsa-miR-3609, hsa-miR-361-3p, hsa-miR-3612, hsa-miR-362-3p, hsa-miR-3659, hsa-miR-3662, hsa-miR-3667-3p, hsa-miR-3681-3p, hsa-miR-3689a-3p, hsa-miR-3689b-3p, hsa-miR-3689c, hsa-miR-374c-3p, hsa-miR-375-3p, hsa-miR-378a-3p, hsa-miR-378a-5p, hsa-miR-381-5p, hsa-miR-3914, hsa-miR-3915, hsa-miR-3928-3p, hsa-miR-3941, hsa-miR-3943, hsa-miR-3973, hsa-miR-410-3p, hsa-miR-423-5p, hsa-miR-425-5p,
hsa-miR-4276, hsa-miR-4280, hsa-miR-4284, hsa-miR-4310, hsa-miR-4318, hsa-miR-4323, hsa-miR-4330, hsa-miR-4434, hsa-miR-4458, hsa-miR-4465, hsa-miR-4480, hsa-miR-4495, hsa-miR-4500, hsa-miR-4510, hsa-miR-4516, hsa-miR-4537, hsa-miR-455-3p, hsa-miR-4648, hsa-miR-4649-3p, hsa-miR-4650-3p, hsa-miR-4652-3p, hsa-miR-4654, hsa-miR-4658, hsa-miR-4659a-3p, hsa-miR-4659b-3p,
hsa-miR-4677-5p, hsa-miR-4681, hsa-miR-4689, hsa-miR-4693-5p, hsa-miR-4715-3p, hsa-miR-4722-5p, hsa-miR-4728-3p, hsa-miR-4728-5p, hsa-miR-4737, hsa-miR-4739, hsa-miR-4756-5p, hsa-miR-4768-3p, hsa-miR-4769-5p, hsa-miR-4776-3p, hsa-miR-4779, hsa-miR-4784, hsa-miR-4789-3p, hsa-miR-4789-5p, hsa-miR-4796-3p, hsa-miR-484, hsa-miR-490-5p, hsa-miR-491-5p, hsa-miR-493-3p, hsa-miR-498-5p, hsa-miR-5001-3p,
hsa-miR-5007-3p, hsa-miR-5007-5p, hsa-miR-5011-5p, hsa-miR-503-3p, hsa-miR-511-3p, hsa-miR-513a-3p, hsa-miR-513c-3p, hsa-miR-5187-5p, hsa-miR-5190, hsa-miR-519d-3p, hsa-miR-522-3p, hsa-miR-526b-3p, hsa-miR-541-3p, hsa-miR-545-5p, hsa-miR-548aa, hsa-miR-548ac, hsa-miR-548ah-5p, hsa-miR-548ap-3p, hsa-miR-548av-5p, hsa-miR-548az-5p, hsa-miR-548bb-3p, hsa-miR-548d-3p, hsa-miR-548h-3p, hsa-miR-548k, hsa-miR-548o-3p,
hsa-miR-548p, hsa-miR-548t-3p, hsa-miR-548t-5p, hsa-miR-548z, hsa-miR-558, hsa-miR-5582-3p, hsa-miR-5584-5p, hsa-miR-5585-3p, hsa-miR-5680, hsa-miR-5683, hsa-miR-5692a, hsa-miR-5693, hsa-miR-5697, hsa-miR-5703, hsa-miR-574-5p, hsa-miR-586, hsa-miR-590-3p, hsa-miR-601, hsa-miR-603, hsa-miR-6068, hsa-miR-607, hsa-miR-6077, hsa-miR-6079, hsa-miR-608, hsa-miR-6083,
hsa-miR-6127, hsa-miR-6129, hsa-miR-6130, hsa-miR-6133, hsa-miR-615-3p, hsa-miR-628-5p, hsa-miR-640, hsa-miR-6499-3p, hsa-miR-650, hsa-miR-651-3p, hsa-miR-6511a-5p, hsa-miR-6513-3p, hsa-miR-6516-5p, hsa-miR-654-5p, hsa-miR-661, hsa-miR-671-5p, hsa-miR-6728-5p, hsa-miR-6734-3p, hsa-miR-6740-3p, hsa-miR-6744-5p, hsa-miR-6753-5p, hsa-miR-6756-5p, hsa-miR-6758-5p, hsa-miR-6759-3p, hsa-miR-6763-5p,
hsa-miR-6766-5p, hsa-miR-6769a-3p, hsa-miR-6769b-5p, hsa-miR-6770-5p, hsa-miR-6778-5p, hsa-miR-6779-5p, hsa-miR-6780a-5p, hsa-miR-6785-5p, hsa-miR-6790-3p, hsa-miR-6790-5p, hsa-miR-6797-5p, hsa-miR-6799-5p, hsa-miR-6808-5p, hsa-miR-6821-3p, hsa-miR-6823-5p, hsa-miR-6825-5p, hsa-miR-6828-5p, hsa-miR-6834-5p, hsa-miR-6853-3p, hsa-miR-6856-5p, hsa-miR-6858-5p, hsa-miR-6868-3p, hsa-miR-6873-5p, hsa-miR-6875-5p, hsa-miR-6883-5p,
hsa-miR-6892-3p, hsa-miR-6893-5p, hsa-miR-7106-5p, hsa-miR-7114-5p, hsa-miR-7151-5p, hsa-miR-7157-5p, hsa-miR-765, hsa-miR-766-5p, hsa-miR-7844-5p, hsa-miR-7977, hsa-miR-8054, hsa-miR-8062, hsa-miR-8079, hsa-miR-8485, hsa-miR-877-3p, hsa-miR-891a-3p, hsa-miR-892a, hsa-miR-92a-2-5p, hsa-miR-92a-3p, hsa-miR-93-3p, hsa-miR-93-5p, hsa-miR-934, hsa-miR-939-5p, hsa-miR-940, hsa-miR-944,
hsa-miR-98-5p

microRNA set: establishment of Golgi localization (GO:0051683)
